abdominal situs ambiguus
Mus musculus, Mouse Genome Informatics, Mammalian Phenotype annotations of single-gene genotypes

an abnormality in which the abdominal organs are positioned in such a way with respect to each other and the left-right axis as to be not clearly lateralised and thus have neither the usual, or normal (situs solitus), nor the mirror-imaged (situs inversus) arrangements

Identifier: MP:0011250
Synonyms: abdominal heterotaxy; abdominal situs ambiguous
Parent terms: is a abdominal situs abnormality

Genes whose perturbation gives this phenotype (24):
- Invs (inversin): Invs<inv>/Invs<inv> PMID:9664638
- Odad2 (outer dynein arm docking complex subunit 2): Odad2<b2b643Clo>/Odad2<b2b643Clo> PMID:23849778
- Dema1 (DPM1 ER membrane anchor 1): 1700093K21Rik<b2b3025Clo>/1700093K21Rik<b2b3025Clo>
- Cfap53 (cilia and flagella associated protein 53): Cfap53<em1(IMPC)Wtsi>/Cfap53<em1(IMPC)Wtsi>
- Ciroz (ciliated left-right organizer protein containing ZP-N domains): Ciroz<b2b1167Clo>/Ciroz<b2b1167Clo> PMID:39753129; Ciroz<tm1b(EUCOMM)Hmgu>/Ciroz<tm1b(EUCOMM)Hmgu> PMID:39753129
- b2b386.1Clo: b2b386.1Clo/b2b386.1Clo
- Daw1 (dynein assembly factor with WDR repeat domains 1): Daw1<b2b1116Clo>/Daw1<b2b1116Clo>; Daw1<b2b1584Clo>/Daw1<b2b1584Clo>
- b2b2696.1Clo: b2b2696.1Clo/b2b2696.1Clo
- Cyp2c23 (cytochrome P450, family 2, subfamily c, polypeptide 23): b2b386Clo/b2b386Clo
- Dnah11 (dynein, axonemal, heavy chain 11): Dnah11<b2b598Clo>/Dnah11<b2b598Clo>; Dnah11<b2b1279Clo>/Dnah11<b2b1279Clo>; Dnah11<b2b1203Clo>/Dnah11<b2b1203Clo>; 3 more
- b2b2696Clo: b2b2696Clo/b2b2696Clo
- b2b942Clo: b2b942Clo/b2b942Clo
- Dnah5 (dynein, axonemal, heavy chain 5): Dnah5<b2b601Clo>/Dnah5<b2b601Clo>; Dnah5<b2b1003Clo>/Dnah5<b2b1003Clo>; Dnah5<b2b1154Clo>/Dnah5<b2b1154Clo>; 2 more
- b2b997Clo: b2b997Clo/b2b997Clo
- Ccdc39 (coiled-coil domain containing 39): Ccdc39<b2b1735Clo>/Ccdc39<b2b1735Clo>
- Ift27 (intraflagellar transport 27): Ift27<tm1b(EUCOMM)Hmgu>/Ift27<tm1b(EUCOMM)Hmgu> PMID:25446516
- Dnai1 (dynein axonemal intermediate chain 1): Dnai1<b2b284Clo>/Dnai1<b2b284Clo>; Dnai1<b2b1526Clo>/Dnai1<b2b1526Clo>
- B9d2 (B9 protein domain 2): B9d2<tm1a(EUCOMM)Wtsi>/B9d2<tm1a(EUCOMM)Wtsi>
- b2b2821Clo: b2b2821Clo/b2b2821Clo
- Dnaaf3 (dynein, axonemal assembly factor 3): Dnaaf3<b2b1739Clo>/Dnaaf3<b2b1739Clo>
- Dnaaf4 (dynein axonemal assembly factor 4): Dnaaf4<b2b811.1Clo>/Dnaaf4<b2b811.1Clo>; b2b811Clo/b2b811Clo
- Drc1 (dynein regulatory complex subunit 1): Drc1<b2b1654Clo>/Drc1<b2b1654Clo>
- Rpgrip1l (Rpgrip1-like): Rpgrip1l<tm1a(EUCOMM)Wtsi>/Rpgrip1l<tm1a(EUCOMM)Wtsi>
- Foxh1 (forkhead box H1): Foxh1<b2b2662Clo>/Foxh1<b2b2662Clo>
